Organism: Saccharomyces cerevisiae S288C
Source: Gene Ontology annotations
Aspect: molecular function
Evidence codes: IDA direct assay; IEA electronic annotation

Genes annotated directly (1):
- TOP3: enables, IDA PMID:22885009; IEA

Further genes annotated to more specific terms (4):
FLP1, SPO11, TOP1, TOP2

GO term: DNA topoisomerase activity
Catalysis of the transient cleavage and passage of individual DNA strands or double helices through one another, resulting a topological transformation in double-stranded DNA.
Identifier: GO:0003916
Parent terms: is a nucleic acid conformation isomerase activity; is a catalytic activity, acting on DNA
Child terms with annotated genes: DNA topoisomerase type I (single strand cut, ATP-independent) activity (3); DNA topoisomerase type II (double strand cut, ATP-hydrolyzing) activity (2)
